Phenotype: abnormal heart contraction
Species: Xenopus laevis
Database: Xenbase phenotype annotations
Description: Abnormal heart contraction.
Identifier: XPO:0131470

Genes whose perturbation gives this phenotype (4):
- adprhl1.L (ADP-ribosylhydrolase like 1 L homeolog): morpholino injection PMID:32726316; CRISPR PMID:32726316
- adprhl1.S (ADP-ribosylhydrolase like 1 S homeolog): morpholino injection PMID:32726316; CRISPR PMID:32726316
- celf1.L (CUGBP Elav-like family member 1 L homeolog): morpholino injection PMID:27144987
- celf1.S (CUGBP Elav-like family member 1 S homeolog): morpholino injection PMID:27144987
